MED12 (mediator complex subunit 12) (part 5 of 7)
Homo sapiens, GTRD 20.06

Method: at least one ChIP-seq meta-cluster of the factor in the promoter, -1000 to +100 bp from the transcription start site

Bound genes, continued:
DPY30, IGHVIII-26-1, TCEANC, PAPSS2, GPHN, ENSG00000139656, ACTR3-AS1, UQCR11, SSH1, CSF2RB, PRKAR1A, PDE4C, SAXO5, MILIP, AC025465.1, C1GALT1C1, CUL4B, PBLD, RPUSD1, HGSNAT, IARS1, GPC6, UBE2C, ENSG00000260051, ZNF532,
JAKMIP2, DIRAS3, DENND3-AS1, RAN, ENSG00000249278, CRYL1, CCDC141, L3HYPDH, LINC02015, AGFG1, RFESD, SNX3, RNF217-AS1, ZNF397, TRMT112, RN7SL774P, ENSG00000261485, C20orf141, FBXO9, RNU7-35P, LOC105370185, CRADD-AS1, ZRANB2, MRPS30, PYURF,
PPM1D, OSBP, ENSG00000233526, KATNAL1, AKNA, LINC01069, RN7SL30P, ENSG00000249673, INTS8, PLAU, PTPN1, WDR19, FTL, GIPC2, VTI1A, TIAL1, TLR6, PPP2R3B, METTL24, PUSL1, PPM1J, ENSG00000278045, ANKIB1, ZNF471, KDM6B,
MICU2, ENSG00000263370, GPATCH2, CREG1, MRPL9, MRPS18B, SLC45A4, CISH, PARVA, H2AC13, KLHL25P1, CYCSP56, AC103724.3, AC244517.11, HSPH1, AP1S2, EXT2, LINC02168, NCAPH2, CTU2, UTP18, ELP1, ENSG00000233937, ZNF770, AC020612.3,
CAMKMT, AC110011.1, SNORD24, CRELD2, FKTN, CST3, CDCA4, ARID4B, FCF1P4, NFE2L1, AC011815.2, ENSG00000268790, RNU6-92P, ENSG00000249017, PDZK1, RSBN1, ENSG00000270915, AL137024.1, ITPR1, EXOC8, RDUR, MKLN1, PIP5KL1, HNRNPM, ATP11A,
RARS1, TTLL3, AC142472.1, IGSF8, LBX2, LINC01315, ENSG00000186854, ZRANB2-DT, FNDC7, LOC285638, LOC107985433, TRMT61B, CTF2P, CACNA1G, AC090572.3, MESD, ZNF551, DUSP1, LSM14B, ZNRF3-AS1, ZGPAT, LOC107986277, ENSG00000259669, AC005229.4, FLNC,
VTA1, EIF2B4, PCNT, VWA8-AS1, LARP4, CUTC, GDF15, TLE1-DT, PSMB9, RAD23B, SARAF, KCNQ2, AURKAIP1, TRPM7, AC004083.1, AC009163.4, RNU6-778P, PLPP6, PABPC4L, ATG14, ENSG00000224897, RASSF8, PMS2, UPF1, PPP1R3E,
ENSG00000257666, VPS35, HAGLR, PRECSIT, FLJ38576, HOGA1, RNU6-681P, ENTREP3, TGFBR1, CPPED1, LOC101929408, PHF3, WDR83OS, ENSG00000224758, WNK1, RAB5IF, SBF1, MAGOH-DT, CIAO1, SUGCT, JMJD4, ENSG00000231296, APEH, LINC01585, WDR18,
RFPL4AP5, YBX3, RD3L, STIL, ENSG00000279708, PTPN22, AC127496.4, MIR6737, CHD4, ACRBP, ENSG00000259595, SYNPR-AS1, ZNF781, ENSG00000270316, NUDC, SMC1A, RABEP2, PDSS1, ENAM, SMCO4, AC009365.4, IL18RAP, SLC71A2, WIPI2, ACADSB,
LGI4, C5orf15, QNG1, HOXC5, ENSG00000254453, AOAH, POP7, MT-TY, PITHD1, MAP2K1, SF3B6, BTBD3, ENSG00000235408, DACT3, SMC2, RBBP5, MOV10, C1R, HSD17B10, ENSG00000223745, GK5, ENSG00000255439, ENSG00000213237, ZNF493, TPM3P9,
ANO1, LOC124904695, MLH1, HINFP, ENSG00000279063, ENSG00000254811, AC026191.1, ENSG00000257129, MAX, ZCCHC17, NUF2, JADE3, SULF2, ENSG00000232807, CTBP1, ACTR1A, MGAT2, HYPK, ENSG00000244571, FOS, GTF2IP12, SLC7A2, ZBTB48, CARS2, FBXO17,
LINC00665, STXBP4, PLEKHA1, ENSG00000064489, ZSCAN21, SRP68, LRRC8C-DT, LINC02593, C8orf82, RWDD2B, PGK1, NEDD1, COX14, TKTL1, NDUFC1, H1-1, AMY2B, ENSG00000250600, DYNLT2B, FAM187B2P, SLC2A1-DT, TM4SF4, ENSG00000256769, COL25A1-DT, LINC00670,
MOK, ZBTB7C, PIM1, TCP11L1, FIGN, MIR3181, PHF19, TMEM132A, HMGCS2, AGPS, TMEM183A, AC005586.2, ZNF169, SENP1, PIH1D1, ENSG00000231188, NUP50, EIF4G3, ZNF316, THUMPD1, PRKAR2A, AC112907.3, LPIN2, NME1-NME2, AP001437.1,
RPPH1-2P, RGS2, FOSB, RNU6-853P, RN7SKP37, KLHL3, UTP6, SRP72, RN7SL87P, NRAL, ENSG00000226419, LINC02112, COX7A1, SLC35A4, GABARAPL3, FLCN, SRPRB, FAM3B, ZNF286A, MIR4458HG, NMNAT1, AC034187.1, BMP1, KIFBP, ENSG00000283064,
LINC02056, ZFYVE19, AL441943.2, LINC02683, ARF3, TRAPPC11, PLPP2, SNORA84, UPK2, ZNF816-ZNF321P, SPART-AS1, AC093833.1, ENSG00000255159, SEMA3E, ZNF677, USP16, GSK3A, AC133106.1, ACACA, ENSG00000226856, ENSG00000279066, CDR2, SHB, ENSG00000264057, RNF144B,
FLYWCH2, AC010487.3, SPNS2, LOC105370103, LYRM4, PICART1, DNAJC27, LOC124903098, EFS, AGO2, ERVK3-1, ZWINT, TRAF7, CELF5, ERCC2, SYCP1, AC023310.4, LOC102724768, PTOV1, MCF2L2, CRPPA-AS1, HLX, BBLN, MGAT1, ENSG00000279567,
MED12, ENSG00000261002, NRL, RNF139, RCHY1, ATG7, ENSG00000277072, RPL23, EGF, ENSG00000268107, TMX2-CTNND1, ATOSA, BAZ1A-AS1, RMND5B, ENSG00000238290, MT-TF, IFI6, TNK2, CYP1B1-AS1, WDCP, PSMC6, RNF31, BCL11A, TUBG1, RPS3AP35,
CDIN1, FOXL2, AC008572.1, STARD7, USP30, ZNF226, KLHL27, HMMR, LINC00261, MICOS10-DT, BCKDK, PIAS1, CRK, SNRPA1-DT, FBXO31, ZNF324, CATSPERE, ADAMTS15, PARD6A, NOL12, FAM110B, AC004825.2, TFIP11-DT, NDUFAF7, PDCD2L,
KLHL18, MUC12-AS1, ZBTB5, ENSG00000230216, HIF1A-AS3, NCBP2L, KATNIP, PCGF3, GTF2H1, AC010307.3, RPL9, AHI1, LINC03065, COL14A1, TRGJ1, ENSG00000256950, FGF6, LOC124902769, ENSG00000223299, ENSG00000237879, FZD10-AS1, CALCOCO1, ACSM1, EPG5, RPL19P14,
ENSG00000256646, ACVRL1, SRD5A1, CEP57L1, TMCO6, ATP13A1, HIF1A, AL133342.1, CHSY1, ENSG00000120709, MIR661, TMEM80, WDR83, CDH26, VIPAS39, DDX27, ZNF554, PPP3CA, PLPP7, POLR3A, SUB1, TEPSIN, ABCC8, AC008734.2, RCC1L,
AC025265.3, RNA5SP60, RUSC2, COL12A1, ENSG00000283563, CCDC187, ENSG00000258655, AIG1, NR4A2, BTNL8, AC087749.2, DDX5, ETV3, ZNF740, MAGOH, ENSG00000283221, AC095050.1, LINC01128, TRIM27, CCDC150, AC090844.2, KIFC2, ATF7-NPFF, ENSG00000248884, MYPOP,
DUSP11, EPHB1, QPRT, RN7SKP11, IRF7, ENSG00000268163, ZNF143-AS1, HNRNPA1, CCDC162P, SZT2, INMT, AC090587.2, CAMTA2, MAN1B1-DT, RAB3D, STON1-GTF2A1L, ZSCAN12, LINC01944, LINC02139, PPP1R15B, COPS4, FLII, ENSG00000228169, AC009133.2, SMAD3,
ENSG00000267506, RNF41, ZSCAN26, INTS6L, DUTP3, LDB3, FHIP1A-DT, FCRL3, UQCC6, ENSG00000250910, FXYD1, NCBP3, CELF3, ZP3RP, GFUS, ZNF414, BLTP1, PCED1A, ZNF449, KLF11, DDHD1, INPP5A, KRT8P35, ZBED4, ENSG00000277465,
GPR137C, RPSAP12, ATP5MF, RAB2A, FUBP1, MIR583HG, RNASEH1-DT, PCBP3, ZNF57, ZNF585B, PRICKLE2-DT, ENSG00000279601, RNU6-623P, UTP14A, MTG1, ADAMTS5, RGS18, DNASE2B, MICA, ARL13B, AC011815.1, SMARCD3, CDC40, EPHB4, ENSG00000255966,
ATP5F1C, CFAP61, THAP10, MZF1, SLC22A15, LOC101928819, DERL3, CDC7, MECOM, AL117378.2, TTC23L, RNU7-144P, C16orf46, GADD45GIP1, LAMB2, MLLT10, LUM, NFYC, ZNF232, PCSK7, AC004908.2, ENSG00000228288, TRAV41, TFRC, APLF,
HSD17B8, PRR12, SOCS2-AS1, EPHA7, LINC01567, ENSG00000257155, SHPRH, AKAP7, ENSG00000264070, TIMM22, ZFHX3, CENPS-CORT, MPV17, CMTM6, ZNF969P, AC135782.3, SCARNA20, RPH3AL, TRIM22, SH3RF1, PSMD4, CDK3, TMEM250, MTND3P7, ANO7,
RAD9A, SETBP1, DIPK1A, MMP14, ENSG00000255104, GIGYF1, IRS2, ENSG00000235280, RPL35P10, DYNC2H1, SBNO1, RNF126, IRS1, AL669970.2, OARD1, ENSG00000235645, CACNA2D1, RNU6-336P, MIR4452, FZD7, AEBP1, ENSG00000240790, C2orf15, HLTF, PPP1CC,
GRWD1, DNLZ, ENSG00000243024, LINC02550, RNU6-951P, NEK6, UBAP1, GTF3C1, ENSG00000248101, CALHM5, OSBP2, MIR3914-1, MPHOSPH8, UBFD1, SIRT7, DHRS12, ENSG00000260404, ENSG00000224252, LINC01020, SIRAL2, IL32, ENSG00000236269, PHLPP2, CCDC163, RALBP1,
ENSG00000257252, ARHGEF40, HAND2, LENG9, SCAF1, MRPL27, RNU6-826P, AGO4, KIAA2012, MTMR3, ENSG00000229167, PRDM2, UGDH-AS1, LBHD1, TMEM200A, COX6C, PBOV1, STX2, ENSG00000261239, DLG2, SART3, DHRS7B, DUS2, EFR3B, ASPH,
SSTR3, CAPZA1, LARGE2, WWP1-AS1, GPBP1, FANCE, THAP8, AL513211.1, OPHN1, TMEM245, FBXL9P, DBNDD2, LINC01485, SMG1P3, TRMT11, MKRN2, CAPN6, ENSG00000272896, S100A16, ARHGEF1, GRHL1, DHCR7, AL117379.1, HTR5A, KIAA1191P2,
BTF3L4, LINC02739, ENSG00000235141, ENSG00000272734, AL137798.1, BX322234.2, LRATD2, AC074011.1, CCDC78, VPS33A, ZFP36, HSPB1, AL445430.2, ENSG00000280277, H2AC8, ENSG00000254496, AC008264.2, KHDRBS3, MSANTD2-AS1, RANGRF, ENSG00000229473, RASD1, LOC124900316, WDR27, NEIL3,
TRAM2-AS1, SLFN12L, LUC7L, PCAT19, FOXC1, LRGUK, LINC00862, LINC00680, ENSG00000272657, CHILL1, ILF2, SETMAR, CACNG6, KIF16B, GPSM3, DAAM2, SLC37A3, SNORD118, AC079210.1, ADD3-AS1, ATP5PD, TRAK1, SH3TC1, FAF2, ETFBKMT,
CD2BP2, MIR4734, SEMA5A, WFS1, H2BP1, ENSG00000277468, ENSG00000238254, IL18R1, SLC6A6, TBL1X, PAX8-AS1, ATP6V1A, CLEC4OP, DTD1, DLG1, ALDH16A1, UBTD2, AMN1, GRPEL1, ENSG00000268061, MIR4667, AL162724.1, RN7SL263P, CRIP2, ZNF800,
VGLL4, ZMYM6, KATNBL1, LOC124903523, RIT1, TMEM14B-DT, ZNF74, PIAS4, GZF1, AL645608.1, LINC01558, BECN1, ARSJ, RHOJ, DUSP12, ZNF343, ERFE, ENSG00000229694, INO80E, ENSG00000238123, HMGA2-AS1, OGFR, ENSG00000237590, PLEKHO2, AC079447.1,
NUSAP1, ENSG00000256206, AC009119.2, ZNF24, ATP8A2, TMEM230, CSKMT, SKIDA1, MAN2A1, GOSR1, RGL2, VPS35L, ARL2-SNX15, RNU6-1309P, GOSR2, H4C1, SNX8, MAFK, NPM1, RPL12P12, LRFN4, FHL2, ATG10, ENSG00000249141, TTC9,
NAF1, ENSG00000261333, ATP6V0E1, PRDM10, NF1P5, SAXO2, HGF, RAB18, ENSG00000225205, PHF6, AC092979.1, HYCC1, ECT2L, TBCA, SUN3, SQOR, DEFB121, MIR4482, MT-TT, LOC389199, MED28-DT, CTNND1, ENSG00000231027, RNA5SP91, AFG3L1P,
SOCS3, IRAK4, CYP26B1, SLC48A1, NCBP2, BASP1, TSPAN3, SBK2, RN7SL525P, TOB2, C19orf81, TXNDC15, ENSG00000277119, MTPN, ENSG00000249240, LAPTM4A, PCBD1, LOC124901582, CYB561D1, PROSER2-AS1, TSSK3, ENSG00000258560, ENSG00000255182, CIT, TBL3,
NLRP14, ZNF184, STX18, MOCS2-DT, AC009118.2, WASHC4, DIABLO, AL031772.1, PCNX4, FAM120B, ENSG00000253320, ENSG00000267228, ZFYVE21, C2CD2, ZNF346, ENSG00000260285, FYTTD1, CDK12, ENSG00000256835, SSX2IP, IQCK, SCDAL, AC025280.1, SETD9, ADAMTS10,
PDGFB, CDK16, NAV3, LINC01775, SLC39A12, HSPE1-MOB4, SPC24, NOP14, ZNF30, KIAA1143, GSG1L, LOC101927259, FANCM, ZNF672, ISLR, PRDM15, SNUPN, LINC02026, ENSG00000255073, TMEM210, MICAL2, MIR4733HG, MRTFB, TSNAX, ZNF227,
CLEC2B, TNIP1, AC016831.1, SENP2, PAQR3, MSH5, AF001548.2, ERGIC2, TBC1D10B, KPNA4, AC016738.1, PORCN, CCDC149, TTK, MX1, RNU6-22P, KBTBD8, NUAK1, CHURC1, PEF1, SYNCRIP, ARL6IP6, ALKBH2, KBTBD6, ZNF341,
PPOX, ENSG00000266858, RSPO3, CPEB4, DYNLT1, ZFAS1, ENSG00000267142, BPNT2, MIR8058, ZNF385B, LMBRD2, FASTKD1, BRWD1P3, ZNF442, MIR4466, ZBTB37, PARP10, AC114877.1, FGF12-AS3, ENSG00000261047, HSDL2, AC097461.1, PNP, ZKSCAN3, PGAM1,
RNU6-1079P, RHOA, SPTSSB, C11orf96, DHFR, ENSG00000232504, C4orf51, TSSC4, PAK2, ENSG00000254181, IKBKB, PPARGC1B, MBOAT1, RB1-DT, MMP23B, MRPL42, AC004477.2, IGF2BP2, MYL6B, AC003991.1, MDK, AC026333.4, P4HB, ENSG00000226427, AL138686.1,
PSMA1, HINT2, ENSG00000267598, ENSG00000258051, BLCAP, AP001062.2, CTDP1, GLIPR1L2, SHROOM2, HPGD, LOC375196, HS3ST5, GOLGA8A, AC027088.2, AC134312.6, RTEL1-TNFRSF6B, HECTD1, ENSG00000204709, RAD51AP2, ENSG00000260000, PIP5K1C, STK11IP, NOSTRIN, GPR85, SMCP,
LAMTOR1, GMCL1, BZW1, LFNG, CR936218.1, ENSG00000214646, SPINK5, SPSB1, KANK3, KYAT1, TMSB4X, TUFM, ENSG00000272523, SYAP1, H2BC16P, ENSG00000238279, PSENEN, ENSG00000242178, MUC4, AC012368.1, SUMO3, NDRG1, MVP, HOXA6, NAP1L3,
UBQLN1, GAS7, OTUB2, RICTOR, TIGD1, FASN, ENSG00000266904, ENSG00000254275, ABHD2, DZIP3, TMEM123-DT, ENSG00000234784, AKAP8, CD200, ZFTA, ENSG00000281883, TSACC, AC024060.1, RNU6-428P, ENSG00000254929, ENSG00000250770, HYOU1, BDP1, CALM2, HPS4,
HRH1, AMER3, PPA2, OR7A5, EP400P1, ZNF891, NRDC, ENSG00000225746, TMC1, TRAJ18, CFAP251, ENSG00000258924, B4GALT4, KATNB1, LINC02028, AMOTL1, FAM110A, ENSG00000281655, TMEM30A-DT, ZNF582-DT, ZNF221, H2AC16, MYO5A, TMEM218, KBTBD3,
AVPR1A, CDC42EP1, ZFHX2, RPL23AP7, GOLM2, AKT3, ZFC3H1, RNU6-657P, RASSF2, GPNMB, NSMAF, DNAH10, GNRHR2, DBT, AC073842.2, KAT8, ENSG00000279086, SACM1L, URB2, C5orf22, KLRC1, NLRP1, VAMP1, ZNF674-AS1, ENSG00000279691,
DNAL4, SCAPER, ENSG00000253390, LCP2, ANAPC13, ENSG00000253665, C22orf15, AC139149.1, OTUD5, ENSG00000238166, PTPRO, PMFBP1, RALGAPA2, ABHD4, LOC105374971, EI24P6, EXOC4, ZEB2, SCAND1, MED20, LOC100287808, ABHD14A, CEBPB-AS1, ETV5, SART1,
TAF10, ATP6V1E2, MRM3, ARL6, KANSL3, MIR4692, PPP2R2D, LOC101927822, KIF6, HARS2, UXT, PDK3, SNRPB, SMARCAL1, C9orf40, ANKRD17, IFIH1, APRT, AC005632.3, CNKSR3, DDX59-AS1, DUS1L, GMPR2, ZNF583, TIMM23,
AC009779.5, ENSG00000228404, GAPDHP53, AP1S3, ENSG00000267334, ENSG00000242444, FAM133GP, SIPA1L1, SHQ1, CADM1, DTHD1, ENSG00000228814, NGF-AS1, BX323046.1, LINC00838, NKAIN1, AC010551.3, ZNF527, MIR199B, CENPB, FGF14-AS2, TCN2, KLHL7, HLA-F, PHLDA3,
PAXIP1, OTULIN, MXD4, SSR1, AC011374.1, MAP4K3-DT, ENSG00000268173, MAP2K7, RARRES2, ATP6V1G2, MBP, ENSG00000244560, AC005606.1, MED17, NR3C2, TMX2, ENTPD3-AS1, ATXN7L1, TTC14, OTUD7B, ZSWIM1, S100PBP, ZNF366, ENSG00000272525, ERICH1,
LINC01140, PDE1B, LAPTM4B, CAPG, RNU6-794P, COPS5, ACVR2B, ZNF830, TMEM192, KRT26, MRPS24, SAP30-DT, PRMT7, LCN15, ELK1, MRC2, PEX1, HDHD3, AC254629.1, HNRNPL, SPIN2B, VPS36, ZNF786, MARCHF6, HSPA1A,
INKA2, AQP1, MTARC1, NPTX1, LINC02360, AC073050.1, IZUMO1R, ERCC5, PLD2, SNORD43, ENSG00000215878, ARMC7, RSL1D1, C8orf33, TMEM223, RPL13P14, SAT1-DT, ENSG00000277460, GMPS, DDX19B, AL591222.1, RNF213-AS1, GRSF1, ATP5PO, BCO2,
ENSG00000232480, ZNF248, LY86-AS1, MIR5787, CCDC81, GLRX, ACAD10, ARID1B, ICE1, AC009271.1, S100A2, SH3BGRL3, RAB33B-AS1, RNF11, ENSG00000258948, SLC35B1, CAMK4, GBP3, BRD4, LOC124903587, ENSG00000227014, AKAP8L, ZNF625, TRAC, ARAP1,
KIRREL1, NBR1, CDCA2, UBE2L5, PHACTR1, RN7SKP129, UBXN11, CABIN1, HMGN3, EFCAB14, ISG20, FSIP1, PDE4DIPP6, ENSG00000225898, RABAC1, ST3GAL6, WFDC1, SRSF7, SSBP1, BTRC, TSPYL4, DSCAM-AS1, RNU11, LRIG2, RRM2B,
ATP5ME, MT-ND4L, PNPO, RANBP3-DT, ZNF711, NPM3, ENSG00000248996, ZBTB9, MIR1256, VPS29, RPL36AP14, FBXO16, ARHGEF7, MEAK7, LARP6, PDCD1, VPS26A, INSYN1, MRPS22, NT5C3A, AC007834.1, PODN, DIPK2A, PRDX5, SHOC2,
LOC122526780, FBXO27, ENSG00000215237, RBM15-AS1, ZCCHC2, USP17L18, ZNF714, PHYHIP, ENSG00000249786, ZDHHC2, MRPL20-AS1, ING2, WNT2B, STAG3L3, LOC105377134, EPHX2, ENSG00000261487, RCAN1, PXDNL, MIR193A, ENSG00000225857, ENSG00000232855, ENSG00000225938, SETX, APEX1,
ANO10, GUSB, RNU6-560P, ZNF7, HSD17B14, TNPO3, BCL2, NMRK1, RPS15, PDHA1, NR6A1, FTH1, AC027449.1, ZDHHC21, ATP6V0D1, EIF6, NUP93, PDP2, ENSG00000273217, AKTIP, ENSG00000263682, PSMB1, CCND2, PIM3, ITGA5,
TTC39A, DENND1B, GMDS-DT, SPTLC3, AL583852.1, FUT8, POM121, MOV10L1, PRCP, ABCA8, SLC37A2, LOC105378933, CES5A, MRPL11, AC009093.4, ENSG00000229672, ANTXR1, CDK8, PKD1L2, AC009509.2, CDK5RAP1, RGL1, RNU6-841P, TMEM106B, PTPRH,
SRD5A3, RPS10P10, MIR5680, KCTD6, PLCL2, STAU1, AL078645.1, PGR, SLC35E2B, ABCF3, ITGB8, IKZF5, PLEKHA7, JKAMP, ENSG00000262001, CPNE9, KC877392.1, ENSG00000223401, ENSG00000259115, RNU6-178P, GLP2R, PA2G4, EIF2S2, RNA5SP412, CHRNA5,
CROT, AL645924.1, ANXA6, AP000593.3, CEACAM16-AS1, F2RL2, ENSG00000231547, CNTNAP5, ZNF84, ZNF75D, RPL15, ZC3H4, SUV39H1, STX5, MIEF1, SP1, CPT1C, ERMAP, MED10, GREM2, SYNE2, SPNS1, ZNF862, ENSG00000257507, MRPL2,
SCD, CCNL1, FAT1, LINC01460, RTN1, AC010654.1, BDH2, ENSG00000276805, TNFAIP2, DNMBP-AS1, MT-TG, RNU6-410P, ZFPM1, STRAP, VWA3B, AC147067.1, CLDND1, MIR6757, DCAF11, CCDC7, TNFSF4, ENSG00000205464, PEDS1-UBE2V1, ENSG00000235151, LANCL1,
ATP5F1A, ENSG00000256377, ENSG00000176124, AC104365.3, AP003123.1, GATAD2B, DDX59, DDN, LINC00207, RN7SL2, MYO1A, RPL30P9, TCF7L2, CANT1, BTG2, MIR6124, AC144836.1, MAP1B, FADD, AL008721.2, ENSG00000279275, GNB1L, RAF1, ALKBH1, ENSG00000248275,
MSH5-SAPCD1, ENSG00000254762, AL691482.3, LINC00501, RAD51B, SERP1, MIR6892, MXD3, UBE2H, ZC3H10, DPP3, CCS, ENKUR, ENSG00000276528, NFATC4, RN7SKP226, DEXI, MED22, ENSG00000261431, TEX26-AS2, NDUFB8, MEST, STK26, AC005100.1, PSMD9,
IP6K2, TEDC1, ZNF200, CCDC167, ABHD14A-ACY1, EIF4E2, GASK1B-AS1, PLCD3, ENSG00000259827, CNIH2, GNL1, ENSG00000282870, DDX18, GCNT3, RBM12B, HSPA12A, CYTH2, TRIM68, CCT7, ENSG00000283528, ENSG00000232098, EFCAB12, FYCO1, LNPEP, PLXNA4,
LZTS2, SMG6, SLC66A1, ZNF304, ENSG00000233025, NAPEPLD, RNU7-169P, ENSG00000257808, ENSG00000276089, ENSG00000277859, TOB1-AS1, CSAD, PCP4, ENSG00000267383, AL358472.3, ENSG00000227036, B2M, AC074212.1, ENSG00000179082, H2BC15, HSPA1B, NUDT16, BAG2, ARL2BP, CCDC184,
LOC105373418, AL391645.1, ZNF682, AL356488.2, VAMP8, ENSG00000273167, DBNL, AP005264.1, KREMEN2, RNU6-842P, LOC100506474, PACRGL, DLGAP1-AS6, RGS4, CENATAC, CDC37, NAPA, LPP-AS2, LOC100129589, CCNY, LOC730668, HYAL3, SH2D4B, CFAP46, ENSG00000267325,
UBA52, SLC2A14, PYGB, LEMD2, ENSG00000223479, ECE2, LINC00850, CIZ1, ARHGAP19-SLIT1, RNU7-105P, PSPH, MIR3529, MCM5, AC008686.1, ZNF552, PRKCH, ANKRD17-DT, MRE11, THUMPD3, TMPO, RNA5SP481, ENSG00000251356, MTCO1P5, ENTPD7, ENSG00000232909,
GHITM, DEK, EIF2AK4, VTN, ELAC2, INO80B, CHCHD10, TCFL5, GHR, R3HDM1, SNCB, E2F5, LIN54, PGBD1, OSBPL10, PLD6, ENSG00000231840, ADAM22, C14orf119, PHKG2, LINC02454, TMEM33, KIF13A, AGR3, GUCY1B1,
ENSG00000224043, ENSG00000283263, ARHGEF28, NOXO1, MYL12B, ENSG00000181222, SRC, NRP2, HSPB6, MALT1, TMEM8B, KCNMB3, DARS1-AS1, DUSP4, ENSG00000283151, G6PC3, RPL36AL, SEC63, ZNF860, TIGIT, TLR3, ENSG00000267477, TMEM41A, PDPN, SSBP2,
MT-TK, CHAMP1, SNIP1, ZDHHC15, ENSG00000203307, LOC105372738, LAMA3, LRP12, CCDC126, PIGW, RPL11, RNU6-925P, TADA2B, AC025766.1, AREL1, RAB21, SCN3B, LOC124902108, ANKRD40, FOXP1, WRAP73, ENSG00000268750, ENSG00000227775, METTL25, DCDC2,
FAM187A, MDS2, H2AC17, TAGAP-AS1, GGA1, AC087257.1, AIRIM, RNASEH2A, IGHMBP2, CITED2, RPAP3, NSUN6, ENSG00000236713, GHDC, ENSG00000259347, H3C1, AC244453.1, DLL4, CH25H, PCSK5, THEM4, H3C13, DNAJC25-GNG10, OAS3, MYCBP2-AS1,
AC010997.3, ANXA1, CDAN1, SYBU, MYOF, SEMA4A, CBX7, LINC01117, GGA2, WWC2-AS2, PRPF39-DT, MYO1E, ENSG00000227417, ANKRD24, ENSG00000233928, LINC00667, BAIAP2L1, NSD2, MAPKBP1, EHMT1, HMGB3, LINC01639, NR3C1, TRAJ57, LATS1,
RTRAF, CCAR1, LGALS3, ENSG00000280607, DPP6, FOXK2, AL096869.3, FAXDC2, ENSG00000228432, PRRT1, AKAP2, AC007686.3, ENSG00000270299, GEMIN8, SCN1A, ENSG00000271099, BEND6, TBC1D23, ENSG00000279326, LINC01886, ENSG00000250195, AC007563.2, LOC124900562, CDKN2AIP, CCP110,
BMS1, AL158152.2, ADD3, EVI5L, CHMP3, MEIS3, EXTL3, CLN8, MTURN, AC091820.2, RPS6KL1, ADIPOR2, SDCBP, ARFGEF2, CDK11A, MIR3185, ENSG00000272921, TRIM14, COA3, AL049597.2, FSAF1, TADA2A, RTN3, PATL1-DT, AL157762.1,
ENSG00000273249, DNMT3A, ENSG00000203497, SLC29A4, MAF, TSC1, FBXO24, TRMT10A, R3HDM2, SLC25A44, CCNO, ENSG00000273734, AP001619.2, HCG15, IQCB1, NUDCD3, RUFY1, PPP3CB-AS1, SMU1, BPTF, FILIP1, ENSG00000267059, AP000879.2, AC026461.3, SLC25A46,
MEOX1, RAET1L, INPP5F, CHMP4A, MIR3143, MIR3178, KDM4D, FRMD4A, NIBAN1, AC040904.1, TMEM116, ENSG00000215467, MAD2L1, ECH1, ABCF1, LOC124904634, ENSG00000202360, MIR4453HG, GPAT4, TUSC2, RP2, CHMP4B, ENSG00000273184, PSME1, AL121999.1,
LOC644746, ZNF93, CPE, BZW2, DHX36, RIF1, DHX58, NOA1, NRG4, CA12, RPS15A, SPPL2A, KRABD3, AC087388.1, ZNF148, CFAP53, ZNF644, ESCO1, ATG4A, TRIM46, STAM, MRPL15, RABL2A, POLM, ZNF181,
RHOF, BTBD1, GPR160, ENSG00000275981, ENSG00000260014, MELTF-AS1, RAP1GDS1, WDR17, SRCAP, PSTK, DDX50, CTBS, SNORD115-37, RN7SL803P, TPD52, IKBKB-DT, ENSG00000227753, LRP4-AS1, PLEKHJ1, NAE1, AKT2, OLMALINC, FAR1, TSGA10, ENSG00000260057,
FAM21EP, SNHG12, AC092720.1, ENSG00000177738, PCNX2, TMEM128, FIZ1, ZNF503-AS1, POLR2M, CSNK1A1, RNF217, ZNF420, BMERB1, RRAS2, ENTPD6, GPX4, PSME2, NUP210L, ENSG00000248537, BABAM1, LINC01198, RARB, RNU6-57P, ZNF699, LINC00574,
TINAGL1, LOC101928053, ENSG00000242073, ACOT9, NFIL3, ENSG00000279628, SCAF11, AC022098.4, CTSH, ENSG00000248019, KLHL12, TAF6, COPG2, ARHGAP44, NEMP2-DT, CALR3, FAM222A, MRPS18C, ATP6V0B, AC138512.1, GABRR1, CYREN, QSOX1, SLC26A6, FGD4,
TCP1, KAT2B, VMP1, ENSG00000279886, PAMR1, AC090912.1, WSB2, FGL2, PRDM8, LINC02846, GFI1B, LOC124907978, LINC01392, C1orf87, RN7SKP276, UFL1, UNK, IDS, ENSG00000245694, OSER1-DT, ENSG00000260213, ENSG00000247699, ENSG00000276975, ZNF225-AS1, RANGAP1,
AC061975.1, RABGGTA, ENSG00000235782, REC8, LRP3, ADA2, ENSG00000271361, APOL1, WT1, KLHL42, PRLR, GRK5, RAB11B-AS1, EBNA1BP2, ENSG00000221031, SUGT1P4-STRA6LP-CCDC180, CBY1, AP1M1, HTRA3, ENSG00000226213, RIPOR1, ITGB5, TTC8, MRPL54, KLC1,
RLIM, AC004257.1, DGKH, LOC105377329, CYLD-AS2, CFL2, IRF1, GATA6, DMXL1, GLS, LOC124902629, NPRL2, LIG4, SMOX, HTR2A, MKI67, ENSG00000267144, LRCH3, USP34, PSMD7, EZH1, ARHGEF26, BCAR3, ACTG1P25, AC025262.1,
PHRF1, LOC105372295, SIX5, CLPTM1, TIGD5, CCDC51, ZNF738, TACO1, MAPKAPK5, CEACAM22P, ADGRA3, SEPTIN7, BAP1, CHST3, SNORA21, SIRPA, SYCE3, SLC4A1AP, THOC5, SLFN5, AFF3, AL732314.6, SNX32, RAC1, JTB,
PDE3A, HK2-DT, FDPS, CNTN2, MTF2, EMP2, SP2, NFATC2IP, GALNT10, SRF, ENSG00000247735, ARL5B, NPTN, AC018557.2, FAT4, HYI, TERC, ELN-AS1, LOC124900473, VHL, PTER, SPA17, AL035420.3, PAXBP1-AS1, AC023906.3,
MEGF6, DYNLT3, PANO1, LOC101929268, H3C9P, EIF4E1B, ZNF574, LINC02611, CHRNB1, KCNN3, AC136475.8, PDE7B-AS1, SELENOS, MROH1, PRKCI, UQCC5, ZNHIT2, SDF2L1, ISM1, ARF6, GRAMD2A, FBXO22, XPO6, NFASC, RPS17P6,
NDEL1, SMPD3, PPP2R5E, PAFAH1B3, HEXD, XKR9, MYO9A, PDRG1, ENSG00000267002, FNDC3B, RAB11AP2, INPP4B, ENSG00000237460, ARHGAP12, ZFHX4, ENSG00000229858, C22orf39, GDPD5, HMBS, AP003419.3, DAG1, AC005746.2, TFIP11, ENSG00000251003, DLST,
MN1, PCDH10, HMGB1, EFHD1, RFT1, DSCR8, KANK1, RORB, AL672277.1, MARCHF5, ENSG00000237920, ENSG00000280233, ATXN7L3B, EPB41L1, ENSG00000252211, TBC1D5, NDUFV3, NCOA2, ENSG00000253217, AL356364.1, MTOR, PSKH2, TMEM204, CLCNKA, ATP6V0E2,
AL162412.1, NLK, DXO, ZNF44, TSC22D1, AL135905.1, BAG5, AL590302.1, TSPYL2, CUEDC2, ENSG00000213904, EDN1, MBNL2, STYXL1, PRKD2, FPGS, GTF2F2, ENSG00000214559, DENND2C, ITGA1, MATR3, ENSG00000241416, ENSG00000234773, ZBTB17, SYVN1,
COL8A1, GTF2B, ANGPTL1, SMNDC1, NUPR1, RNU6-798P, MIR378D2HG, BLOC1S4, SPAG8, RNF150, AKIRIN1P1, CASP2, XPO7, AC130371.1, RAB3C, BUD13-DT, NKPD1, RPL7AP82, CRIPT, DENND4C, ENSG00000265179, DCTN2, SCAMP1, CIMIP6, ENSG00000178636,
PLEKHH1, CRYM, KHSRP, LTBP4, MKRN1, C6orf136, POLE2, COPS9, ENSG00000276991, TNRC6A, JOSD2, AC063976.1, ARL3, SLC38A1, FAM171B, LINC00620, AL390816.2, ENSG00000251279, ENSG00000238344, MYDGF, SHISA5, DNAJA2-DT, DLAT, DPP9, ACOT2,
PXN-AS1, RPL7A, TRIP11, TMPO-AS1, DORIP1, EPS15, MIR548H3, ENSG00000260018, BUB3, GEM, PTGES3L-AARSD1, RN7SKP220, ZUP1, OMA1, MATCAP2, SLC39A7, CALY, AP000640.1, ENSG00000250835, OLFML3, CDK17, ENSG00000253779, PEA15, MIR7973-1, COL22A1,
TM9SF2, CCDC196, AL080251.1, LMBRD1, SLC25A28, CSNK1G2, RADX, BRINP2, ZNF213, MRPL52, KCNB1, NSUN2, RRP1B, PRELID3B, CSRP1, ENSG00000269388, RAB1B, RGCC, HECTD3, RNU6-1183P, POMT2, GAS2L1, ENSG00000249079, TRIM63, LPL,
TENT5A, ADGRF3, SPRED1, STAP2, ZNF843, LINC02524, AC105105.1, ZBTB44, AC103952.1, LATS2, SNRPF-DT, CLEC14A, AC004156.1, PMP22, LOC100506444, SNX21, ALPG, RAB26, PDSS2, SGK3, ATF7IP2, ENSG00000272269, RCOR1, ENSG00000258967, ZNF207,
AC118754.2, AC104777.1, ENSG00000267519, MYCBP, ATG16L1, AP003068.1, PPFIA4, ENSG00000235997, PKP4, ENSG00000226386, FXNP2, AFF4-DT, IL11RA, ENSG00000248727, RSL24D1, NDUFB7, AL590666.3, ZNF419, LOC105374088, ATOX1, SLC43A1, LONRF1, PIN1-DT, MHENCR, ENSG00000255726,
SNCAIP, ACBD5, RHOH, CNN1, FAM47E, PHC3, CALHM4, BPHL, VEGFA, PPM1K-DT, PDPR2P, KLRG1, ARSD, LINC02509, LINC01126, CCL2, INTS7, CDH13-AS2, ENSG00000263934, UFC1, TAFA2, WDR53, ENSG00000214796, FBXW10, ENSG00000230807,
SCIRT, TSPAN18, FLT3LG, ENSG00000253852, ADAM17, SWSAP1, NENF, CDC14A, CHPT1, FAM234A, MINCR, RPS4XP16, MRPL50, NACC2, TMEM248, ZSCAN16-AS1, LGALS2, USP33, HPCAL1, NRAV, ZNF383, ZSCAN5A, YAP1, HM13, SLC41A2,
TGIF2-RAB5IF, LOXL2, ENSG00000240048, PTGES2-DT, CENPX, TG, UBE2E3, C1orf122, MIR4529, NUTM2B-AS1, E2F7, PIAS2, GAR1, NFKBID, IL31RA, MTCP1, CYRIB, ENSG00000270912, KIF1C, RNU6-1, ZIC1, SNORD59A, ENSG00000213297, PICK1, Z95114.4,
PSRC1, BX284668.6, AC022364.1, PEPD, LGALS8, ARL2, ADCY6, SINHCAF, SRGAP2, PTK2, AP000692.2, PLSCR3, ELOCP22, UBXN8, RGS9, TAF1A-AS1, WASF1, NRBP1, RAPGEF2, AC024267.6, ZNF473CR, AASDHPPT, MID1IP1, ENSG00000279306, SYS1,
AC104389.5, FER, RHEBL1, ENSG00000233396, ADAM15, FRYL, ENSG00000170647, NDUFA10, RN7SKP134, PACRG, AKAP3, PRMT1, AC025437.4, ZFAT, ENSG00000275871, FILNC1, RABGAP1L-DT, NDUFB10, PANK2, ENSG00000263873, Z68871.1, ENSG00000233730, RHBDD1, TMTC2, IFITM3,
TSPYL5, MIR5692C2, EIF3IP2, LINC-PINT, TRAF5, ENSG00000260282, FRMD3, EYS, RNU6-670P, POLR1H, ARB2A, ENSG00000246889, ACTMAP, UTP3, RHBDD2, MIR3124, AC015726.2, WWC1, DRC8, GDPGP1, DYNC2LI1, DUT-AS1, ENSG00000197258, ENSG00000243243, C9orf85,
RPS24, DTYMK, SCRIB, CTDP1-DT, GFPT2, GCC2-AS1, BCL2L12, EOLA2-DT, TGFB1I1, HMG20A, VIPR2, DDX11-AS1, MIS18A, MGC16275, ENSG00000250815, FOCAD-AS1, ARID1A, PTAR1, CENPF, ACAP2, PTGS2, USP8, GORASP1, ZNF549, RNU7-55P
